# allelic

Organism: Homo sapiens
Source: Harmonizome dataset GeneRIF Biological Term Annotations
Set type: biological term
Association: gene-biological term associations from literature-supported statements describing functions of genes
Measurement: association by literature curation

Genes (589):
RHOBTB1 FAS FRZB ADH1C C4B CAPN5 TNFSF15 CETP KCNQ1 APOC3 MYH9 TLR10 GNAS TM2D3 ALDH2 CEBPA TPH1 SLC11A1 DKK1 SOD1 TOR1A POLH ABCG2 IL18 GAS6
RHOBTB2 PROKR2 MMP9 NAV3 TRAF1 TYRO3 MIR146A OGG1 HTR1A C3 SOD2 MX1 NRP1 HLA-B UCHL1 IFNGR1 MTIF3 GABRR1 PICALM EMSY TSC1 PDE3A CDH13 TRIT1 SLURP1
XRCC6 TGFB3 CFTR NECTIN2 TLR9 NAT1 KCNQ3 BANK1 KCNQ2 VPS13B NCOA3 SLC7A5 APOA1 BCHE PECAM1 GABBR1 C4A GTF2I FKTN RYR2 CTSC IFNL3 ITPR1 UGT1A1 MFSD2A
MIR224 MTHFR SFTPD MAOA PDYN PLAGL1 GCG FOXP2 NR1H3 CYP2C8 IL27 NFIX RB1 HLA-G EGFR GABRR2 CHRNA4 ADRB2 NLGN1 IL17A IL10 UCP2 ATL1 TP73 CTLA4
ALDH7A1 MLC1 COL1A1 TLR4 RNASEL GALT ANK1 SUZ12 TNF DRD4 SLC19A2 TALDO1 TAS1R3 SORL1 HLA-DRB1 BLK ICAM1 PTPN22 LDLR GSTM1 CHRM2 ALOX5 HLA-DQB1 SLC6A3 RAB27A
ALMS1 MSH2 DNMT3B MIR137 CASC2 STAR GPR179 MYOC IRS2 ITPA UGT1A6 CYP4B1 CYP21A2 GRIN2B NME8 LOX LEP HLA-C F7 CD1A CD209 NCOR2 PROS1 C1QA CACNA1C
CD1E SLC3A1 CYP2C19 MAPT NRTN SLC12A6 MYCL DEFB1 CRPPA NCF2 CYP2C9 TYMS LAPTM4B FABP2 ALOXE3 MECP2 PPP2R2C NPBWR1 CTRC PTGS2 FMR1 CEBPD MYH7 RFC1 EVC2
JARID2 CYP2J2 SALL1 PRKN DCK ATP1A2 KL SULT1A1 TAP2 PFKFB3 DKK3 VEGFC ACHE VEGFA NLGN4X PSPN SULT1A2 RGS4 SLC1A2 GABRB3 APOB GABRA2 GAD1 MUC1 CYP2A13
IL1A PON1 OPTN AOX1 APOBEC3F VKORC1 RELN IFNG SPP1 STK39 NOS3 FPGS ABCB11 DRD2 PLA2G4C NF2 CD14 CFB ACADM HLA-F NLRP3 AURKA IL23R IL12B TERT
CRP DFFB ABCA1 GSTP1 ADH4 LRP5 SLC20A1 LSAMP FCGR3A TLR3 SELP KCND3 PKD1 SLC26A4 MDM2 ST8SIA1 A4GALT APC AGXT LCT TCF21 ADAM8 BCL2 DISC1 GLI3
IL7R FCGR3B ASMT WT1 CFAP91 ELN APOL1 SIGLEC14 C1QTNF3 NR5A2 CXCL12 GPX1 ERCC5 RUNX3 CDC73 CDH1 MAOB PRODH KIR2DL2 IGF2 CYP1B1 TRB FLT3 XRCC4 RYR3
PAK1 LMNA FKBP5 HLA-A POLG WDR36 CDA VDR FCER1A ARL11 CYB5R3 CCK FUT1 RHOA CPS1 PTPN13 LRPAP1 CDKN2A NQO1 AZIN1 MIR30E IL4 TIMP3 UGT1A4 GDNF
ATXN2 DDAH2 IL6 LHX4 OXTR CEBPB CILP2 SLC9A1 NPAS2 ZNF804A MNX1 KIR2DL1 ANK3 LTA FBN1 SCN1A NPHS2 CYP3A5 GART CLOCK IL1RN DDC SELE COL11A1 GDF15
KIR3DL3 NQO2 APAF1 ABCC2 F8 ROPN1 NF1 DFFA PARP1 PLEKHG4 KIR3DL2 GJB2 STMN1 DCDC2 ELP3 ETS2 SYN1 FGFR4 WNK4 FUT2 ABCB1 CHRNB2 TPMT FSHR MERTK
TIMP1 GRN IKZF3 LIN7A F9 ERAP2 ABCC8 APP RXRA MYO9B UGT2B7 KCNN3 ADH1B ATP1A3 GSTT1 MEFV CNTF CCL2 CX3CR1 TSC2 MUC13 LIN7C MLH1 IDH1 TSPO
TNFAIP3 PLAC4 BAG1 FOXP3 COMT SLC18A2 ERBB2 KCNH2 TPH2 PTEN NT5C2 WNT10B NPHS1 ESR1 BUB3 NLGN3 COL9A3 HNF4A CYCS UNC5C FCGR2B PPARG TP53 GHRH ITGA2
GJA4 NEDD9 SDHB NFKB1 TCF7L2 HLA-DPB1 PTPN11 RAD51 BDNF LIN7B IL2RA EPB41 ADORA2A ATP7B ATG16L1 DRD3 HLA-E SLC2A1 MMP2 NTRK2 CCL4L2 TACSTD2 ADRA2A EDA TNFSF13B
ZFHX3 LPL CCL22 AAAS XRCC1 NOS2 DBH TAP1 KRAS ABCC1 SDC4 IL21 GPC6 BRCA2 KLF6 NLGN4Y CHIT1 NIT2 COL7A1 UFD1 HTR1B GSTA2 BMP5 CYP2B6 CGB5
SMC1A ARTN UGT2B15 OPRM1 CTCF CYP2D6 SFPQ ALOX12B KIR3DL1 EDAR SIRT1 ETFDH CYP2E1 TRIB1 ING3 IL16 DNAAF4 CASP9 CCND1 SOST HSPA4 CPT2 ERCC2 CNR1 EGLN1
CBS GRIK1 TPO IREB2 LEPR AXIN2 PRLR GPX3 SLC4A7 CYP3A4 MICA SERPING1 SREBF1 RTN4 FMO1 APOE MPZ FLT1 TGFB2 APOA5 PRNP CAT NOD2 MMP1 PDCD1
BTD UGT1A7 FKRP COL9A2 GABRR3 CD82 AR HSPD1 CYP1A2 GJD2 DMPK KRT1 P2RX7 ERBB4 ABHD5 TRPV4 KIF1B PNPLA3 ADRB1 HNRNPA1 SHOX HLA-DQA1 MMP3 PRDM9 NHLRC1
ANGPTL3 CTNNA1 RAPSN GRIN1 SLC1A3 DCC NT5C3A BRCA1 MIR130B RASEF CASP1 SMAD4 KLK3 ANG MUC2 GNB3 ADIPOQ PAH NOS1 ATP2A2 MYC IGHE SEMA3B CYP19A1 RHOB
CHAT PRL TNXB ATP2C1 CNTN2 ABCA4 CYP1A1 ATM HLA-DPA1 ITGA2B CARD14 EIF2B5 KIAA0319 IL1B SLC6A4 ACTN3 ERCC1 GLO1 FHIT IGF1R RASSF1 XRCC3 ALOX5AP FCGR2A JAK2
GHR SLCO1B1 MUC4 IDH2 CIITA ACE HTR2A FSCN2 CCR5 STAT4 KIR2DL3 DRD1 CHRFAM7A NKX3-1
